Organism: Homo sapiens
Source: ChEA3 tissue library, heart
Content: genes co-expressed with the factor in samples of this tissue

Co-expressed genes (300):
UBE2L2, SYNM, NUDT3, ZPR1P1, MBL1P, KRT18P60, ANKRD20A3P, GUCY2C, UHRF2P1, SLC24A4, RPL23AP32, IL2RA, SCIMP, KIAA0040, CERS6, RP11-574E24.3, RSU1P3, BEND3P3, CSPG4P11, CTD-3088G3.8, RP5-867C24.1, RP11-18B3.2, RP13-33H18.1, CTXND1, BX004987.1,
SEC16B, SDHAP1, AC007283.4, KCNJ13, NINJ2, HNRNPCP7, CC2D2B, PA2G4P4, LRRC77P, CCDC200, HSD17B13, RP11-507M3.1, PKD2L2, CATSPERB, SCN1A, ZNF839P1, VDAC1P8, VXN, PINK1, BP-2189O9.2, AC004381.8, SIGLEC11, RP11-755J8.1, ADAM20P1, ZNF550,
RP11-141C7.2, SVIL2P, LINC00674, LAP3, TRAF3IP3, PRKG1, RP11-381O7.3, GXYLT1P4, LRTM3, CSPG4P13, GPR79P, RRN3P2, AF011889.5, PGCKA1, UBE2Q2P1, RP11-96A1.4, RP11-236F9.2, RP11-506K19.1, BMS1P7, NYAP2, KIZ, ABCB1, REP15, TAS2R12P, POLDIP2,
HAPSTR1, RP11-231C14.6, SUGT1P3, NBEAP1, TIRAP, BMS1P2, BMS1P4, AKR1C8, RP11-295P9.13, IQSEC3, BP-2171C21.2, ADAM20, DISC1, TRDC, OAS1, RPL23AP34, PPP1R42, CD48, HCG27, ACOT6, AC006116.20, ANKRD20A5P, BMS1P3, RGS5, RP11-111F5.5,
FXYD2, RPL23AP64, PRR34, ZNF727, MEI4, YTHDF3, RP11-64C12.3, OR2A1, SPAAR, ZFP92, AC010731.4, HCAR2, PRSS51, ZNF512, AC009120.3, MUC22, PGBD4P3, BLNK, RPL23AP53, ANKRD20A8P, AC130709.1, GS1-114I9.3, FTCDNL1, GOLGA8M, SUGT1,
RP11-206L10.8, RP11-177B4.1, SNX18P26, SMIM2, RP11-472I20.5, AP002884.2, RP4-803A2.2, TEX12, PKD1L3, RP11-204M4.2, TAT, SAA2, GHRL, RP11-213G2.1, PPP1R2, PIK3R6, XXBAC-BPG181B23.6, RP11-382B18.5, RNASE2, RP11-104G3.2, VPS11, ANKRD18DP, CTC-295J13.3, PARGP1, RAB28P5,
ANKRD20A1, AC002429.5, HSD3BP5, RP11-6L6.2, RP11-1221G12.2, RP11-466F5.6, SPDYE18, MKRN3, AC093642.5, ZP3RP, TSGA13, RP11-84A14.6, RP11-100G15.12, UGT2B15, AC016582.2, TLR2, RP11-497H16.7, RP11-184J23.2, RBBP4P2, RPL23AP18, ADAD2, RP11-403I13.4, CASP8AP2, OR5BK1P, RP11-403P17.5,
OR7E126P, RHBDL2, BMS1P21, PLA2G4E, RP11-69H7.2, OFD1P6Y, NR2E3, RP11-885B4.2, DPPA2P4, MPEG1, OR6U2P, FAM187B2P, RP11-262H14.11, HSFY2, INSL6, ACSM4, DEFB109B, CTD-2285G11.1, GCSHP3, MISFA, LGALS17A, RP11-106M3.2, CDR1, MUC5B, RP11-848G14.2,
OR52H2P, LY6D, TEX21P, RP11-73B2.6, C4BPA, NUDT7, ACKR5, CTD-2666L21.1, LRCOL1, RP11-613H2.1, BCORP1, PDXDC2P, RP11-407P15.1, HNRNPA1P7, F11, CTD-2547E10.6, RNASE3, ZNF883, DRC11L, MT1DP, FAM238A, SPINK7, RP11-506B6.7, CPO, SIGLEC22P,
CYP4F2, SLC25A24P1, CD33, RP3-391O22.3, TRGV2, PPP1R2P1, FAM25A, TRGV1, FAM3D, SEPTIN14P19, CCDC179, RP5-937E21.8, PTCHD3P1, RSU1P2, HCG22, AC144568.4, SAA2-SAA4, ANKRD20A17P, KRT6C, CCDC192, TMEM238L, MGAM2, XX-FW81066F1.2, PZP2P, UGT1A6,
SAA4, RP11-274B21.13, MALL, RP11-131M6.1, AC018735.1, GJA9, OR2C3, RP3-511B24.5, RP11-50E11.2, MRPL35P3, KRT13, SYNJ2BP-COX16, CTD-2649C14.1, RPL23AP1, GBP5, HLA-J, RP11-343C2.7, PDZK1P1, DPYS, ZFAT, PFN1P3, ALDH3B2, CT62, BMS1P22, ACSM5P1,
SIGLEC16, RNF186, PTP4A1P6, SFTA3, AQP2, ENDOU, AP005242.1, AC000095.12, AGAP13P, RP11-690I21.3, RP11-346J10.2, INHCAP, ZNF705A, PARP4P3, KRT6A, NUP210P3, AC005752.10, KRT5, HMGB1P35, CCDC196, FAM91A3P, CEP164P1, C1QTNF9B, HCAR3, DEFB109D

Transcription factor: ZNF536 (zinc finger protein 536)
